# SETD4

Organism: Homo sapiens
Source: miEAA, NPInter mature

microRNAs (9):
- hsa-miR-877-3p
- hsa-miR-3118
- hsa-miR-376c-3p
- hsa-miR-381-3p
- hsa-miR-377-3p
- hsa-miR-495-3p
- hsa-miR-539-3p
- hsa-miR-5688
- hsa-miR-582-3p
